# L-ascorbic acid binding

Organism: Xenopus tropicalis
Source: Gene Ontology annotations
Aspect: molecular function
Evidence codes: IEA electronic annotation

Binding to L-ascorbic acid, (2R)-2-[(1S)-1,2-dihydroxyethyl]-4-hydroxy-5-oxo-2,5-dihydrofuran-3-olate; L-ascorbic acid is vitamin C and has co-factor and anti-oxidant activities in many species.

Genes annotated directly: enables, IEA (21):
p4ha2, plod2, egln3, ogfod2, p3h3, p4ha3, ogfod1, egln1, LOC100492280, LOC101733740, plod1, p3h1, p3h2, p4ha1, LOC101734514, egln2, p4htm, ogfod3, LOC105945914, plod3, LOC101734646

Identifier: GO:0031418
Synonyms: L-ascorbate binding; vitamin C binding
Parent terms: is a vitamin binding; is a carboxylic acid binding; is a monosaccharide binding; is a heterocyclic compound binding
